Organism: Homo sapiens
Source: miEAA, miRWalk GO mature

microRNAs (4):
hsa-miR-21-5p, hsa-miR-26b-5p, hsa-miR-335-5p, hsa-miR-9-5p

microRNA set: GO0032348 negative regulation of aldosterone biosynthetic process
